Organism: Xenopus tropicalis
Source: Gene Ontology annotations
Aspect: molecular function
Evidence codes: IEA electronic annotation

Genes annotated directly: enables, IEA (5):
yrdcl, yrdc, LOC100497952, satpa, LOC100498107

GO term: L-threonylcarbamoyladenylate synthase activity
Catalysis of the reaction: L-threonine + hydrogencarbonate + ATP = L-threonylcarbamoyladenylate + diphosphate + H2O.
Identifier: GO:0061710
Parent terms: is a nucleotidyltransferase activity
